GOCC_IRON_SULFUR_CLUSTER_ASSEMBLY_COMPLEX
Homo sapiens, MSigDB 2026.2.Hs, GO cellular component

iron-sulfur cluster assembly complex

Exact source: GO:1990229

Members (24):
CIAPIN1, ISCU, MMS19, GLRX5, FXN, NUBP2, BOLA3, NDOR1, BOLA2, CIAO3, NFS1, ISCA1, GLRX3, NDUFAB1, CIAO2A, NUBP1, IBA57, LYRM4, BOLA1, CIAO2B, ISCA2, FDX2, BOLA2B, CIAO1
